Organism: Homo sapiens
Source: MSigDB 2026.2.Hs, GO biological process

Members (47):
BIRC2, CBL, CUL3, DTL, FANCL, FANCM, HUWE1, ITCH, KBTBD8, KLHL12, KLHL22, MARCHF7, MGRN1, MSL2, NEDD4L, NEURL1, OBI1, PDCD6, PEF1, PEX2, PRKN, RAD18, RBX1, RNF10, RNF126,
RNF152, RNF220, STUB1, TOPORS, TRIM21, TRIM25, TRIM37, TRIM41, TRIM56, UBB, UBE2D3, UBE2E1, UBE2E2, UBE2E3, UBE2N, UBE2O, UBE2R2, UBE2T, UBE2W, UBE3D, ZC4H2, ZNF598

Gene set: GOBP_PROTEIN_MONOUBIQUITINATION
protein monoubiquitination
Exact source: GO:0006513
